Organism: Caenorhabditis elegans
Source: Alliance of Genome Resources curated wild-type expression

Genes expressed here (62):
- nas-37 (Zinc metalloproteinase nas-37): (Nematoda Life Stage, in situ reporter) PMID:15539494
- vab-10 (Calponin-homology (CH) domain-containing protein;GAR domain-containing protein;Microtubule-actin cross-linking factor 1;Nesprin-1;Spectrin beta chain): (Nematoda Life Stage, expression assay) PMID:37396793
- nid-1 (Nidogen): (Nematoda Life Stage, immunohistochemistry) PMID:11071916
- mup-4 (Transmembrane matrix receptor MUP-4): (adult Ce, in situ reporter) PMID:32975517; (L4.9 larva Ce, in situ reporter) PMID:32975517
- sel-2 (Putative neurobeachin homolog): (Nematoda Life Stage, in situ reporter) PMID:17215302
- lpr-3 (Lipocalin domain-containing protein): (L4.5 larva Ce, expression assay) PMID:32636811
- lin-25 (Protein lin-25): (Nematoda Life Stage, immunohistochemistry) PMID:9806929
- grl-25 (GRound-Like (grd related)): (Nematoda Life Stage, in situ reporter) PMID:17076889
- lin-36 (Protein lin-36): (Nematoda Life Stage, in situ reporter) PMID:10393123
- grl-4 (Ground-like domain-containing protein): (Nematoda Life Stage, in situ reporter) PMID:17076889
- cdf-1 (Cation diffusion facilitator family protein 1;Zinc transporter 1): (Nematoda Life Stage, in situ reporter) PMID:12015965
- smp-2 (Sema domain-containing protein): (Nematoda Life Stage, in situ reporter) PMID:15936335
- smp-1 (Sema domain-containing protein;Semaphorin-1A): (Nematoda Life Stage, in situ reporter) PMID:15936335
- rabi-1 (GDP/GTP exchange factor Sec2 N-terminal domain-containing protein): (Nematoda Life Stage, in situ reporter) PMID:11997343
- sca-1 (Calcium-transporting ATPase): (Nematoda Life Stage, immunohistochemistry) PMID:11167007
- eor-2 (EOR-2): (Nematoda Life Stage, in situ reporter) PMID:12130541
- rcan-1 (Calcipressin-like protein): (Nematoda Life Stage, in situ reporter) PMID:12684004
- ins-7 (Insulin-like peptide 7;putative insulin-like peptide beta-type 4): (Nematoda Life Stage, in situ reporter) PMID:11274053
- mrp-1 (ABC-type glutathione-S-conjugate transporter): (Nematoda Life Stage, in situ reporter) PMID:15983401; (Nematoda Life Stage, in situ reporter) PMID:8947035
- sqv-1 (UDP-glucuronate decarboxylase): (Nematoda Life Stage, immunohistochemistry) PMID:12391314
- unc-70 (Spectrin beta chain): (Nematoda Life Stage, expression assay) PMID:37396793
- let-413 (PDZ domain-containing protein;Protein Scribble homolog let-413): (Nematoda Life Stage, immunohistochemistry) PMID:10878806
- cht-3 (Chitinase-like protein C25A8.4): (Nematoda Life Stage, in situ reporter) PMID:11997343
- F44B9.5 (Lipid droplet-regulating VLDL assembly factor AUP1 homolog): (Nematoda Life Stage, in situ reporter) PMID:11997343
- mig-2 (Ras-related C3 botulinum toxin substrate 1;Signal recognition particle protein): (Nematoda Life Stage, in situ reporter) PMID:9298900
- noah-1 (uncharacterized protein): (L4.5 larva Ce, expression assay) PMID:32636811; (L4.4 larva Ce, expression assay) PMID:32636811
- spc-1 (Spectrin alpha chain): (Nematoda Life Stage, expression assay) PMID:37396793
- aff-1 (Cell fusion protein aff-1): (Nematoda Life Stage, in situ reporter) PMID:28283540
- let-60 (Ras protein let-60): (Nematoda Life Stage, in situ reporter) PMID:9533963
- eff-1 (Protein kinase domain-containing protein): (Nematoda Life Stage, in situ reporter) PMID:21989912
- evl-20 (ADP-ribosylation factor-like protein 2): (Nematoda Life Stage, in situ reporter) PMID:12015966
- csk-1 (Serine-threonine/tyrosine-protein kinase catalytic domain-containing protein;Tyrosine-protein kinase csk-1): (Nematoda Life Stage, in situ reporter) PMID:12527374
- dpy-31 (Zinc metalloproteinase dpy-31): (Nematoda Life Stage, in situ reporter) PMID:15579684
- alx-1 (Apoptosis-linked gene 2-interacting protein X 1): (Nematoda Life Stage, in situ reporter) PMID:16236769
- grl-10 (Ground-like domain-containing protein): (Nematoda Life Stage, in situ reporter) PMID:17076889
- mab-20 (Semaphorin-2A): (Nematoda Life Stage, in situ reporter) PMID:10648234
- sqv-7 (UDP-sugar transporter sqv-7): (Nematoda Life Stage, immunohistochemistry) PMID:12391314
- unc-73 (CRAL-TRIO domain-containing protein;DH domain-containing protein;Rho guanine nucleotide exchange factor 26;Triple functional domain protein): (Nematoda Life Stage, in situ reporter) PMID:9529254
- dab-1 (PID domain-containing protein): (Nematoda Life Stage, in situ reporter) PMID:14630941
- pop-1 (Protein pop-1): (Nematoda Life Stage, immunohistochemistry) PMID:9458047
- baz-2 (Bromodomain adjacent to zinc finger domain protein 2): (Nematoda Life Stage, in situ reporter); (Nematoda Life Stage, in situ reporter) PMID:10850666
- daf-12 (Nuclear hormone receptor HR3;Nuclear hormone receptor family member daf-12): (Nematoda Life Stage, in situ reporter) PMID:10859169
- ins-4 (putative insulin-like peptide beta-type 1): (Nematoda Life Stage, in situ reporter) PMID:11274053
- nck-1 (NCK (Non-Catalytic region of tyrosine Kinase) adaptor protein family): (Nematoda Life Stage, in situ reporter) PMID:21443870
- hda-1 (Histone deacetylase 1): (Nematoda Life Stage, in situ reporter) PMID:23797102
- dre-1 (F-box domain-containing protein;F-box protein dre-1): (Nematoda Life Stage, in situ reporter) PMID:17336909
- egl-18 (Putative transcription factor egl-18): (Nematoda Life Stage, in situ reporter) PMID:12399309; (Nematoda Life Stage, in situ reporter) PMID:14975731
- cdh-3 (Cadherin-3): (Nematoda Life Stage, in situ reporter) PMID:9012534
- src-1 (Tyrosine protein-kinase src-1): (Nematoda Life Stage, in situ reporter) PMID:12527374
- vang-1 (Vang-like protein): (Nematoda Life Stage, in situ reporter) PMID:18724937
- gpb-1 (Guanine nucleotide-binding protein subunit beta-1;WD_REPEATS_REGION domain-containing protein): (Nematoda Life Stage, immunohistochemistry) PMID:8752216
- nhr-67 (Nuclear hormone receptor family member nhr-67): (Nematoda Life Stage, in situ reporter) PMID:17465684
- itr-1 (Inositol 1,4,5-trisphosphate receptor itr-1): (Nematoda Life Stage, in situ reporter) PMID:10499793
- C09F5.1 (BRICHOS domain-containing protein;BRICHOS domain-containing protein C09F5.1): (L4 larva Ce, in situ reporter) PMID:29534049
- sma-1 (Spectrin beta chain): (Nematoda Life Stage, expression assay) PMID:37396793
- rfl-1 (NEDD8-activating enzyme E1 catalytic subunit): (Nematoda Life Stage, in situ reporter) PMID:19528325
- eor-1 (C2H2-type domain-containing protein;Zinc finger protein): (Nematoda Life Stage, in situ reporter) PMID:12130541
- lin-11 (Protein lin-11): (Nematoda Life Stage, in situ reporter) PMID:19104047; (Nematoda Life Stage, in situ reporter) PMID:11546744; 1 more
- sur-2 (Mediator of RNA polymerase II transcription subunit 23): (Nematoda Life Stage, in situ reporter) PMID:7557379
- par-3 (PDZ domain-containing protein;Partitioning defective protein 3): (Nematoda Life Stage, immunohistochemistry) PMID:15151982
- zmp-1 (Matrix metalloproteinase-A): (Nematoda Life Stage, in situ reporter) PMID:12710959; (Nematoda Life Stage, in situ reporter) PMID:14516686
- plx-1 (Sema domain-containing protein): (Nematoda Life Stage, in situ reporter) PMID:15936335; (Nematoda Life Stage, in situ reporter) PMID:11959816; 1 more

Structure: vulA
adult vulval toroid cell, A, formed by fusion of precursors of lineage names P5.paaa, P5.paap, P7.pppa and P7.pppp
Identifier: WBbt:0006762
Parent terms: is a vulval cell; is a syncytium
